Relations of Homo sapiens HPN in curated interaction databases, through Pathway Commons

HPN interacts with ADAMTS1 (BioGRID) [PMID 33961781]; ADH1A (BioGRID) [PMID 33961781]; ADPGK (BioGRID) [PMID 33961781]; ALG9 (BioGRID) [PMID 33961781]; ATP5MC1 (BioGRID) [PMID 33961781]; B4GALT7 (BioGRID) [PMID 33961781]; BACE2 (BioGRID) [PMID 33961781]; BNIP3 (IntAct/BioGRID) [PMID 32296183]; C1GALT1 (BioGRID) [PMID 33961781]; C1GALT1C1 (BioGRID) [PMID 33961781]; CANX (BioGRID) [PMID 33961781]; CCPG1 (BioGRID) [PMID 33961781]; CD55 (BioGRID) [PMID 33961781]; CHID1 (BioGRID) [PMID 33961781]; CHPF (BioGRID) [PMID 33961781]; COCH (BioGRID) [PMID 33961781]; CRISPLD1 (BioGRID) [PMID 33961781]; CTSL (BioGRID) [PMID 33961781]; DIPK1A (BioGRID) [PMID 33961781]; DNAJA3 (BioGRID) [PMID 33961781]; DNAJB9 (BioGRID) [PMID 33961781]; DPY19L4 (BioGRID) [PMID 33961781]; EGFL7 (BioGRID) [PMID 33961781]; EGFR (BioGRID) [PMID 19911255]; EPHB4 (BioGRID) [PMID 33961781].
HPN interacts with ERMP1 (BioGRID) [PMID 33961781]; ERO1B (BioGRID) [PMID 33961781]; EXT2 (BioGRID) [PMID 33961781]; F7 (HPRD) [PMID 7814421]; FAM131B (BioGRID) [PMID 33961781]; FBLN1 (BioGRID) [PMID 33961781]; FKBP14 (BioGRID) [PMID 33961781]; FNDC3A (BioGRID) [PMID 33961781]; FUT8 (BioGRID) [PMID 33961781]; FZD3 (BioGRID) [PMID 33961781]; GALNT4 (BioGRID) [PMID 33961781]; GALNT7 (BioGRID) [PMID 33961781]; GCNT1 (BioGRID) [PMID 33961781]; GLB1L2 (BioGRID) [PMID 33961781]; GLG1 (BioGRID) [PMID 33961781]; GLP1R (BioGRID) [PMID 23864651]; GLRB (BioGRID) [PMID 33961781]; GLT8D2 (BioGRID) [PMID 33961781]; GOLGA5 (BioGRID) [PMID 33961781]; GPC2 (BioGRID) [PMID 33961781]; GPC3 (BioGRID) [PMID 33961781]; GPC4 (BioGRID) [PMID 33961781]; GPC6 (BioGRID) [PMID 33961781]; HAPLN3 (BioGRID) [PMID 33961781]; HGF (HPRD) [PMID 15792801].
HPN interacts with HNF4A (BIND) [PMID 14988562]; HNRNPL (BioGRID) [PMID 28611215]; HS6ST1 (BioGRID) [PMID 33961781]; IFNGR1 (BioGRID) [PMID 33961781]; INHBE (BioGRID) [PMID 33961781]; LMAN1 (BioGRID) [PMID 33961781]; LRP11 (BioGRID) [PMID 33961781]; LRRC3 (BioGRID) [PMID 33961781]; LSR (BioGRID) [PMID 33961781]; MAN1A1 (BioGRID) [PMID 33961781]; MANEAL (BioGRID) [PMID 33961781]; MFGE8 (BioGRID) [PMID 33961781]; MGAT1 (BioGRID) [PMID 33961781]; MGAT5 (BioGRID) [PMID 33961781]; MICA (BioGRID) [PMID 33961781]; MOGS (BioGRID) [PMID 33961781]; NDST1 (BioGRID) [PMID 33961781]; NECTIN2 (BioGRID) [PMID 33961781]; NOMO1 (BioGRID) [PMID 33961781]; PCOLCE2 (BioGRID) [PMID 33961781]; PDIA5 (BioGRID) [PMID 33961781]; PLAT (BioGRID) [PMID 33961781]; POGLUT1 (BioGRID) [PMID 33961781]; POMT1 (BioGRID) [PMID 33961781]; PPT2 (BioGRID) [PMID 33961781].
HPN interacts with PRXL2A (BioGRID) [PMID 33961781]; SCARB1 (BioGRID) [PMID 33961781]; SERPINF1 (BioGRID) [PMID 33961781]; SFTPC (IntAct/BioGRID) [PMID 32296183]; SP110 (BioGRID) [PMID 31753913]; ST6GALNAC3 (BioGRID) [PMID 33961781]; STC2 (BioGRID) [PMID 33961781]; SULF1 (BioGRID) [PMID 33961781]; SUN2 (BioGRID) [PMID 33961781]; TGFBR3 (BioGRID) [PMID 33961781]; TIMP3 (BioGRID) [PMID 33961781]; TM9SF2 (BioGRID) [PMID 33961781]; TMEM18 (BioGRID) [PMID 33961781]; TMEM67 (BioGRID) [PMID 33961781]; TMX4 (BioGRID) [PMID 33961781]; TOR1A (BioGRID) [PMID 33961781]; TOR2A (BioGRID) [PMID 33961781]; TOR3A (BioGRID) [PMID 33961781]; TUSC3 (BioGRID) [PMID 33961781]; UGT8 (BioGRID) [PMID 33961781]; ULBP3 (BioGRID) [PMID 33961781]; UPK2 (IntAct/BioGRID) [PMID 32296183]; VLDLR (BioGRID) [PMID 33961781]; WNT5A (BioGRID) [PMID 33961781]; ZFPL1 (BioGRID) [PMID 33961781].